Transcription factor: ZNF431 (zinc finger protein 431)
Species: Homo sapiens
Database: ChEA3 tissue library, circulatory
Content: genes co-expressed with the factor in samples of this tissue

Co-expressed genes (300):
PDE6A, ZNF506, GLB1L3, FAM221A, CCDC30, ZNF383, AGO3, ZNF708, SLC35E3, PCDHA4, C15orf40, CTD-2554C21.2, KLRD1, CYB5R5, DMAC2L, ZNF774, ZNF445, CTD-2311M21.2, ZNF529, RP11-307A17.2, SLC27A5, CDKL5, C4orf36, INTS6, ZNF891,
INO80D, ZNF587, TMEM236, ADCY2, ZNF8, CATSPER2, OLA1P3, C4BPB, ASPA, SERPINA10, ZNF562, ZNF347, SPATA6L, ZNF793, CCDC125, USP49, ACSBG1, PTBP2, SYT15, N4BP2L2, SAG, LRRTM2, LHFPL5, SCAND2P, KIR3DX1,
HLA-DQA1, ZNF546, OPRM1, ZNF440, ZNF154, IYD, SPDYE16, GALR1, HELB, ZBTB25, AP4S1, ATXN3, PHC3, MTO1, RP11-226E21.4, RP11-453N18.1, KANSL1L, MUC20, GADL1, MPV17L, SPDYE5, SFXN2, GPR155, UBN2, ZNF814,
RPS6KA5, RGMA, PFN1P2, STARD9, L2HGDH, SLC35A3, AC073333.1, FAM227A, POU5F2, OPHN1, POLR2J3, ZNF791, MED28, C5AR2, BMS1P1, ZNF714, AL023806.1, NPIPB4, MTRFR, DGKH, ZC3H11D, ZNF37A, ZBTB20, EYS, FGF13,
SLC14A2, TRMT9B, DLEU1, ARID1B, SLC25A16, KRABD5, RP11-455G16.1, SLC71A3P, RP11-33B1.1, GTF2IP7, STK33, AAK1, DDHD1, ZNF37BP, C2orf81, SMAD2, METTL21A, TRAPPC3L, RP11-9J18.1, CYB5R4, ZNF566, PIAS2, FAM47E, ARIH1, RASEF,
MCF2L2, SMG1, TAS2R64P, ZDHHC15, TAS2R30, MDM4, B4GALNT2, TIGD1, RP11-646I6.3, WFDC1, TCEANC2, CTCFL, RP11-386I23.1, C12orf76, MMS22L, IGFL4, RP11-484L7.2, ODF2L, POU2F1, NIBAN3, LRCH3, CHRM5, GOLGA2P5, ATXN7, RAB21,
ZNF493, LCLAT1, CFL1P1, ADH4, AKR1B15, CFLAR, UNC80, TMC2, EFCAB5, SHPRH, FAM241A, CD38, SUZ12P1, GARNL3, EPPIN, RP11-308D16.2, C2CD3, ZNF680, SACK1F, KCNJ13, NXNL2, NUFIP2, ANKRD20A19P, ZBTB44, SEMA6A,
CFAP221, ATP10B, KCNV1, ZNF382, RP11-153M7.3, KIAA0825, NHLRC2, AP3B2, APOL4, RPAP2, FTO, ASB3, MGAT4C, DELEC1, XRCC2, ZNF91, RBM12B, KLF8, TMEM116, MBD5, ABHD12B, HYCC2, SCAF11, CFAP92, DYNAP,
ZNF670-ZNF695, KCNB1, UGT1A1, ZFP14, ACSM2A, MKLN1, BLOC1S6, PLXDC1, HAPSTR1, LYRM7, NPIPB5, TUT4, POC1B, ZNF224, USF3, GABPB2, NFAT5, HINFP, ARL17B, QKI, MYSM1, CLMN, BRWD1, OPRD1, ZNF527,
RP5-1063M23.3, ACSM2B, TTC34, CSMD3, PARP15, CLN5, TTC7B, C2orf92, TPH2, SNX29P2, SGK3, EFCAB13, MRPL42, ASB4, ANXA13, ZNF233, ARID2, SREK1, UBE3D, PRRG4, PTGR2, ADAM32, STK3, PHIP, NOPCHAP1,
ZNF611, GTF2IRD2, ACOT11, CA5B, PGBD2, ZNF667, ANKLE1, NPAP1, TEX9, KIAA2012, YIPF4, KMT2C, PATL2, DPY19L2P2, ZNF788P, ZNF789, OMG, ATAD2B, SCAI, ZEB2, ZNF283, AC008072.1, GK5, CFAP69, HTN1,
SZT2, ZBTB37, MAGI2, GCSAML, CARINH, BAZ2B, TIMM23B, XKR4, EFCAB6, LINC02898, ZNF141, PRDM7, TNRC6B, CYSLTR1, PDE12, WHAMMP3, ZNF675, NANOG, CCDC122, SRGAP3, SSBP2, SPN, RAB3IP, CRLF3, ABI2
